Set: PMC10235775-Table 6.Xlsx-High-Risk Vs down-regulated-Genes Live Cancer
Species: Homo sapiens
Database: Enrichr library Rummagene signatures
Study: PMC10235775
Set type: gene sets mined from supplementary tables of open-access papers
Resource: https://rummagene.com/

Labelled down (86):
- ABCC5 (ATP binding cassette subfamily C member 5)
- ANP32B (acidic nuclear phosphoprotein 32 family member B)
- ANXA5 (annexin A5)
- AP4M1 (adaptor related protein complex 4 subunit mu 1)
- ARMC10 (armadillo repeat containing 10)
- BAMBI (BMP and activin membrane bound inhibitor)
- BIRC5 (baculoviral IAP repeat containing 5)
- CBX1 (chromobox 1)
- CBX3 (chromobox 3)
- CDT1 (chromatin licensing and DNA replication factor 1)
- CDV3 (CDV3 homolog)
- CMSS1 (cms1 ribosomal small subunit homolog)
- CNOT11 (CCR4-NOT transcription complex subunit 11)
- COPS8 (COP9 signalosome subunit 8)
- CSTF2 (cleavage stimulation factor subunit 2)
- DBF4 (DBF4-CDC7 kinase regulatory subunit)
- DDX1 (DEAD-box helicase 1)
- DPH3 (diphthamide biosynthesis 3)
- DPH3P1 (diphthamide biosynthesis 3 pseudogene 1)
- DTYMK (deoxythymidylate kinase)
- DYNC1LI1 (dynein cytoplasmic 1 light intermediate chain 1)
- EEF1E1 (eukaryotic translation elongation factor 1 epsilon 1)
- EIF2S2 (eukaryotic translation initiation factor 2 subunit beta)
- EWSR1 (EWS RNA binding protein 1)
- EXOSC3 (exosome component 3)
- FHL3 (four and a half LIM domains 3)
- GARS1 (glycyl-tRNA synthetase 1)
- GINS1 (GINS complex subunit 1)
- GNAI3 (G protein subunit alpha i3)
- GRPEL2 (GrpE like 2, mitochondrial)
- GTF2H3 (general transcription factor IIH subunit 3)
- GTF3C2 (general transcription factor IIIC subunit 2)
- HCCS (holocytochrome c synthase)
- HJURP (Holliday junction recognition protein)
- LDHA (lactate dehydrogenase A)
- LLPH (LLP homolog, long-term synaptic facilitation factor)
- MED10 (mediator complex subunit 10)
- MED19 (mediator complex subunit 19)
- MFN1 (mitofusin 1)
- MTMR2 (myotubularin related protein 2)
- MYCBP (MYC binding protein)
- NAT10 (N-acetyltransferase 10)
- NAT9 (N-acetyltransferase 9)
- NCBP2 (nuclear cap binding protein subunit 2)
- NCBP2L (nuclear cap binding protein subunit 2 like)
- NOP58 (NOP58 ribonucleoprotein)
- NPM1 (nucleophosmin 1)
- NRDC (nardilysin convertase)
- PCBP2 (poly(rC) binding protein 2)
- PKM (pyruvate kinase M1/2)
- PLK4 (polo like kinase 4)
- PPAT (phosphoribosyl pyrophosphate amidotransferase)
- PPM1G (protein phosphatase, Mg2+/Mn2+ dependent 1G)
- PPP1CB (protein phosphatase 1 catalytic subunit beta)
- PRC1 (protein regulator of cytokinesis 1)
- PRKAR2A (protein kinase cAMP-dependent type II regulatory subunit alpha)
- PRMT3 (protein arginine methyltransferase 3)
- PSMA1 (proteasome 20S subunit alpha 1)
- PSMD14 (proteasome 26S subunit, non-ATPase 14)
- PTP4A2 (protein tyrosine phosphatase 4A2)
- RALA (RAS like proto-oncogene A)
- RBM12 (RNA binding motif protein 12)
- RBM45 (RNA binding motif protein 45)
- RNF145 (ring finger protein 145)
- RNF2 (ring finger protein 2)
- RNF8 (ring finger protein 8)
- SAE1 (SUMO1 activating enzyme subunit 1)
- SARS1 (seryl-tRNA synthetase 1)
- SFN (stratifin)
- SLC16A3 (solute carrier family 16 member 3)
- SNRPB2 (small nuclear ribonucleoprotein polypeptide B2)
- SPC25 (SPC25 component of NDC80 kinetochore complex)
- SSRP1 (structure specific recognition protein 1)
- TARS1 (threonyl-tRNA synthetase 1)
- TMEM184B (transmembrane protein 184B)
- TMEM218 (transmembrane protein 218)
- TRMU (tRNA mitochondrial 2-thiouridylase)
- TRNAU1AP (tRNA selenocysteine 1 associated protein 1)
- TSEN54 (tRNA splicing endonuclease subunit 54)
- TYW3 (tRNA-yW synthesizing protein 3 homolog)
- YBX1 (Y-box binding protein 1)
- YTHDF1 (YTH N6-methyladenosine RNA binding protein F1)
- YWHAB (tyrosine 3-monooxygenase/tryptophan 5-monooxygenase activation protein beta)
- ZNF267 (zinc finger protein 267)
- ZNF836 (zinc finger protein 836)
- ZNF841 (zinc finger protein 841)
